Organism: Homo sapiens
Source: DisGeNET, all sources
Class: Finding

Score 0.1 to 0.3 (7):
- ERCC2 (ERCC excision repair 2, TFIIH core complex helicase subunit)
- ERCC3 (ERCC excision repair 3, TFIIH core complex helicase subunit)
- GTF2E2 (general transcription factor IIE subunit 2)
- TARS1 (threonyl-tRNA synthetase 1)
- RNF113A (ring finger protein 113A)
- MPLKIP (M-phase specific PLK1 interacting protein)
- GTF2H5 (general transcription factor IIH subunit 5)

Disease: Tiger tail banding
UMLS: C4073178
